strigolactone biosynthetic process
Arabidopsis thaliana, Gene Ontology annotations

The chemical reactions and pathways resulting in the formation of strigolactone.

Identifier: GO:1901601
Synonyms: strigolactone anabolism; strigolactone biosynthesis; strigolactone formation; strigolactone synthesis
Parent terms: is a sesquiterpenoid biosynthetic process; is a lactone biosynthetic process; is a strigolactone metabolic process
Aspect: biological process
Evidence codes: IBA biological aspect of ancestor; IDA direct assay; IGI genetic interaction; IMP mutant phenotype

Genes annotated directly (7):
- AT1G64680 (beta-carotene isomerase D27): involved in, IDA PMID:36308414
- AT3G03990 (alpha/beta-Hydrolases superfamily protein): involved in, IMP PMID:22422982; IBA
- AT4G36470 (S-adenosyl-L-methionine-dependent methyltransferases superfamily protein): acts upstream of or within negative effect, IMP PMID:34586497 | involved in, IDA PMID:34586497
- CCD7 (carotenoid cleavage dioxygenase 7): involved in, IDA PMID:22422982
- CCD8 (carotenoid cleavage dioxygenase 8): involved in, IDA PMID:22422982
- D27 (beta-carotene isomerase D27-like protein): acts upstream of or within, IGI with CYP711A1 PMID:22623516
- LBO1 (2-oxoglutarate (2OG) and Fe(II)-dependent oxygenase superfamily protein): acts upstream of or within, IGI with CCD8 PMID:27194725
